GO term: transcription factor TFIIF complex
Species: Schizosaccharomyces pombe
Database: Gene Ontology annotations
Description: A general transcription initiation factor which in humans consists of a heterodimer of an alpha and a beta subunit. Helps recruit RNA polymerase II to the initiation complex and promotes translation elongation.
Identifier: GO:0005674
Parent terms: is a RNA polymerase II transcription regulator complex; part of RNA polymerase II, holoenzyme
Aspect: cellular component
Evidence codes: IBA biological aspect of ancestor; IDA direct assay; IEA electronic annotation

Genes annotated directly (3):
- tfg3 (TFIID, TFIIF, Ino80, SWI/SNF, and NuA4 complex YEATS family subunit Tfg3): part of, IDA PMID:15616156; IBA
- tfg1 (transcription factor TFIIF complex alpha subunit Tfg1): part of, IDA PMID:15182371; IBA
- tfg2 (transcription factor TFIIF complex beta subunit Tfg2): part of, IEA; IBA
